Phenotype: abnormally localised pigment cell
Species: Xenopus laevis
Database: Xenbase phenotype annotations
Description: An abnormally localised pigment cell.
Identifier: XPO:0127087
Synonyms: abnormal position of pigment cell

Genes whose perturbation gives this phenotype (2):
- evi5.L (ecotropic viral integration site 5 L homeolog): morpholino injection PMID:36605717
- evi5.S (ecotropic viral integration site 5 S homeolog): morpholino injection PMID:36605717
